Organism: Homo sapiens
Source: Harmonizome dataset GeneSigDB Published Gene Signatures
Set type: PubMedID
Association: gene-PubMedID associations by PubMedID of publication reporting gene signature
Measurement: association by data aggregation

Genes (95):
ABCB1, ACAD11, ACKR4, ALOXE3, ANGPTL4, APBB1IP, ARID2, ARMC9, ATP13A1, C1QL1, CACNA1H, CALM3, CCL19, CCL21, CCT5, CHEK1, CHI3L1, CHST1, CNTN3, COLEC11, CP, CREB3L1, CRELD2, CXCL13, DDX18,
DTWD1, DUSP5, EBF2, ECHDC2, F13A1, FBXL6, FCGR2A, FGF7, FGFR2, FST, GJA3, GNG3, GPR19, GSK3B, IFT22, IGSF3, IL33, INHA, IRF1, ITGB3BP, LGALS3, LRRC18, MAPKAPK5, MIR675, MMRN1,
MXD1, MYH7, MYSM1, NMI, NR1H3, NR4A3, NUMBL, OLIG1, OPRL1, OSCP1, P2RX7, PALB2, PGM2L1, PLA2G2A, PLAC8, PNN, PTPRH, RAB3D, RAB3IL1, RABGGTA, REG3A, RGS3, RIPK1, RTN3, RTP4,
SEMA5A, SH2D4A, SIX4, SLC22A25, SLC24A3, SLC44A4, SYP, SYT1, TCF20, TENT5A, TGIF1, TIMP1, TPPP3, TRH, VAMP1, VCAM1, VWA1, WDR5B, ZNF451, ZNF461

Gene list: 20559987-TableS3
Study: PMID:20559987
Link: http://genesigdb.org/genesigdb/signaturedetail.jsp?signatureId=20559987-TableS3
